# MG 624

Organism: Homo sapiens
Source: Probes & Drugs

Targets (8):
- ALDH1A1 (aldehyde dehydrogenase 1 family member A1): biochemical pActivity 4.55
- KDM4E (lysine demethylase 4E): biochemical pActivity 4.45
- FFP: biochemical pActivity 4.25
- PMP22 (peripheral myelin protein 22): biochemical pActivity 4.42
- MTOR (mechanistic target of rapamycin kinase): cellular pActivity 4.86
- LMNA (lamin A/C): biochemical pActivity 4.85
- RORC (RAR related orphan receptor C): biochemical pActivity 4.45
- GMNN (geminin DNA replication inhibitor): biochemical pActivity 4.95
